phosphoadenylyl-sulfate reductase (thioredoxin) activity
Saccharomyces cerevisiae S288C, Gene Ontology annotations

Catalysis of the reaction: adenosine 3',5'-diphosphate + H+ + sulfite + thioredoxin disulfide = 3'-phospho-5'-adenylyl sulfate + thioredoxin. Thioredoxin disulfide is the oxidized form of thioredoxin; 3'-phosphoadenosine 5'-phosphosulfate is also known as PAPS.

Identifier: GO:0004604
Synonyms: phosphoadenylyl-sulphate reductase (thioredoxin) activity
Parent terms: is a oxidoreductase activity, acting on a sulfur group of donors, disulfide as acceptor
Aspect: molecular function
Evidence codes: IBA biological aspect of ancestor; IDA direct assay; IEA electronic annotation; IMP mutant phenotype; RCA reviewed computational analysis

Genes annotated directly (1):
- MET16 (phosphoadenylyl-sulfate reductase (thioredoxin)): enables, IMP PMID:2203779; IDA PMID:3060034; IEA; IBA; 3 more
